KEGG_LEISHMANIA_INFECTION
Homo sapiens, MSigDB 2026.2.Hs, KEGG legacy pathways

Leishmania infection. Leishmania is an intracellular protozoan parasite of macrophages that causes visceral, mucosal, and cutaneous diseases. The parasite is transmitted to humans by sandflies, where they survive and proliferate intracellularly by deactivating the macrophage. Successful infection of Leishmania is achieved by alteration of signaling events in the host cell, leading to enhanced production of the autoinhibitory molecules like TGF-beta and decreased induction of cytokines such as IL12 for protective immunity. Nitric oxide production is also inhibited. In addition, defective expression of major histocompatibility complex (MHC) genes silences subsequent T cell activation mediated by macrophages, resulting in abnormal immune responses.

Exact source: hsa05140

Members (72):
- MAPK12 (mitogen-activated protein kinase 12)
- JAK2 (Janus kinase 2)
- HLA-DRB1 (major histocompatibility complex, class II, DR beta 1)
- HLA-DOA (major histocompatibility complex, class II, DO alpha)
- MAPK11 (mitogen-activated protein kinase 11)
- NCF1 (neutrophil cytosolic factor 1)
- ITGAM (integrin subunit alpha M)
- MAP3K7 (mitogen-activated protein kinase kinase kinase 7)
- IL4 (interleukin 4)
- TRAF6 (TNF receptor associated factor 6)
- NCF2 (neutrophil cytosolic factor 2)
- FCGR3B (Fc gamma receptor IIIb)
- IFNG (interferon gamma)
- FCGR1A (Fc gamma receptor Ia)
- HLA-DRB3 (major histocompatibility complex, class II, DR beta 3)
- IL12A (interleukin 12A)
- TGFB3 (transforming growth factor beta 3)
- NFKBIB (NFKB inhibitor beta)
- JUN (Jun proto-oncogene, AP-1 transcription factor subunit)
- HLA-DMA (major histocompatibility complex, class II, DM alpha)
- NFKBIA (NFKB inhibitor alpha)
- NCF4 (neutrophil cytosolic factor 4)
- ELK1 (ETS transcription factor ELK1)
- ITGB2 (integrin subunit beta 2)
- HLA-DRB4 (major histocompatibility complex, class II, DR beta 4)
- RELA (RELA proto-oncogene, NF-kB subunit)
- CYBA (cytochrome b-245 alpha chain)
- TAB2 (TGF-beta activated kinase 1 (MAP3K7) binding protein 2)
- MYD88 (MYD88 innate immune signal transduction adaptor)
- MAPK13 (mitogen-activated protein kinase 13)
- HLA-DQB1 (major histocompatibility complex, class II, DQ beta 1)
- HLA-DQA2 (major histocompatibility complex, class II, DQ alpha 2)
- IFNGR2 (interferon gamma receptor 2)
- HLA-DRB5 (major histocompatibility complex, class II, DR beta 5)
- FCGR2C (Fc gamma receptor IIc (gene/pseudogene))
- HLA-DRA (major histocompatibility complex, class II, DR alpha)
- TGFB2 (transforming growth factor beta 2)
- PRKCB (protein kinase C beta)
- TLR2 (toll like receptor 2)
- MAPK14 (mitogen-activated protein kinase 14)
- IL1A (interleukin 1 alpha)
- FOS (Fos proto-oncogene, AP-1 transcription factor subunit)
- HLA-DPB1 (major histocompatibility complex, class II, DP beta 1)
- HLA-DMB (major histocompatibility complex, class II, DM beta)
- IRAK1 (interleukin 1 receptor associated kinase 1)
- IRAK4 (interleukin 1 receptor associated kinase 4)
- FCGR3A (Fc gamma receptor IIIa)
- NOS2 (nitric oxide synthase 2)
- HLA-DPA1 (major histocompatibility complex, class II, DP alpha 1)
- TAB1 (TGF-beta activated kinase 1 (MAP3K7) binding protein 1)
- ITGA4 (integrin subunit alpha 4)
- C3 (complement C3)
- CR1 (complement C3b/C4b receptor 1 (Knops blood group))
- IL10 (interleukin 10)
- IFNGR1 (interferon gamma receptor 1)
- TNF (tumor necrosis factor)
- MARCKSL1 (MARCKS like 1)
- TGFB1 (transforming growth factor beta 1)
- HLA-DQA1 (major histocompatibility complex, class II, DQ alpha 1)
- ITGB1 (integrin subunit beta 1)
- MAPK3 (mitogen-activated protein kinase 3)
- PTPN6 (protein tyrosine phosphatase non-receptor type 6)
- STAT1 (signal transducer and activator of transcription 1)
- JAK1 (Janus kinase 1)
- NFKB1 (nuclear factor kappa B subunit 1)
- HLA-DOB (major histocompatibility complex, class II, DO beta)
- IL12B (interleukin 12B)
- IL1B (interleukin 1 beta)
- PTGS2 (prostaglandin-endoperoxide synthase 2)
- TLR4 (toll like receptor 4)
- FCGR2A (Fc gamma receptor IIa)
- MAPK1 (mitogen-activated protein kinase 1)
